# viral translational frameshifting

Organism: Homo sapiens
Source: Gene Ontology annotations
Aspect: biological process
Evidence codes: IBA biological aspect of ancestor; IDA direct assay; IEA electronic annotation

A process which occurs during viral translation, which involves a translational recoding mechanism called programmed ribosomal frameshifting. This causes the ribosome to alter its reading of the mRNA to an a different open reading frame to produce alternate viral proteins.

Genes annotated directly (1):
- SHFL (shiftless antiviral inhibitor of ribosomal frameshifting): involved in, IDA PMID:30682371; IBA

Complexes and other annotated entities (3):
- HSALNT0275896: involved in, IEA
- HSALNT0388343: involved in, IEA
- HSALNT0389932: involved in, IEA

Identifier: GO:0075523
Synonyms: ribosomal frameshifting involved in viral translation
Parent terms: is a viral process; part of viral translation
